mitigation of host defenses by symbiont (GO:0030682)
Mus musculus, miEAA, GO Annotations indirect mature

microRNAs (1):
- mmu-miR-7b-5p
